Compounds and their targets, Probes & Drugs
Organism: Homo sapiens
Each line gives the genes, then the name.

AMPC (biochemical pActivity 6.2); LMNA (biochemical pActivity 4.8) -> WAY-297661
AMPC (biochemical pActivity 6.2); LMNA (biochemical pActivity 7.45) -> PD227205
AMPC (biochemical pActivity 6.2); POLB (biochemical pActivity 6.9) -> PD226351
AMPC (biochemical pActivity 6.2); RORC (biochemical pActivity 4.45); L3MBTL1 (biochemical pActivity 5.4) -> WAY-309504
AMPC (biochemical pActivity 6.2); RORC (biochemical pActivity 4.45); POLB (biochemical pActivity 4.7) -> PD228314
AMPC (biochemical pActivity 6.2); RORC (biochemical pActivity 4.55) -> PD230361
AMPC (biochemical pActivity 6.2); RORC (biochemical pActivity 5.25) -> WAY-359529
AMPC (biochemical pActivity 6.2); RORC (biochemical pActivity 6.35) -> WAY-299375
AMPC (biochemical pActivity 6.2); SMN1 (biochemical pActivity 4.9); RAB9A (biochemical pActivity 5.35) -> WAY-629203
AMPC (biochemical pActivity 6.2); THRB (biochemical pActivity 7.1) -> PD226745
AMPC (biochemical pActivity 6.25) -> D-AMP
AMPC (biochemical pActivity 6.25) -> ML344 Analog
AMPC (biochemical pActivity 6.25) -> WAY-271030
AMPC (biochemical pActivity 6.25) -> WAY-300216
AMPC (biochemical pActivity 6.25) -> CL-84328
AMPC (biochemical pActivity 6.25) -> PD124006
AMPC (biochemical pActivity 6.25) -> PD231084
AMPC (biochemical pActivity 6.25); ALDH1A1 (biochemical pActivity 6.0); POLB (biochemical pActivity 4.25) -> PD231671
AMPC (biochemical pActivity 6.25); CHRM5 (modulator) -> CHOLINE ALFOSCERATE
AMPC (biochemical pActivity 6.25); FTL (biochemical pActivity 5.0); TP53 (biochemical pActivity 5.25) -> PD231023
AMPC (biochemical pActivity 6.25); KDM4E (biochemical pActivity 5.2) -> PD228246
AMPC (biochemical pActivity 6.25); OGT (biochemical pActivity 4.92) -> BENZOXAZOLINONE
AMPC (biochemical pActivity 6.25); PKM (biochemical pActivity 5.85) -> PD242590
AMPC (biochemical pActivity 6.25); RORC (biochemical pActivity 5.0) -> WAY-629318
AMPC (biochemical pActivity 6.3) -> BAL30072
AMPC (biochemical pActivity 6.3) -> PD228002
AMPC (biochemical pActivity 6.3); KMT2A (biochemical pActivity 4.65); MEN1 (biochemical pActivity 4.65) -> APIIN
AMPC (biochemical pActivity 6.3); NPSR1 (biochemical pActivity 4.9) -> WAY-314129
AMPC (biochemical pActivity 6.4); BLAPER-2 (biochemical pActivity 7.17) -> CLAVULANATE LITHIUM
AMPC (biochemical pActivity 6.45) -> COLFOSCERIL PALMITATE
AMPC (biochemical pActivity 6.45) -> WAY-309060
AMPC (biochemical pActivity 6.45) -> PD226615
AMPC (biochemical pActivity 6.45); ALDH1A1 (biochemical pActivity 4.9) -> (+)-Kavain
AMPC (biochemical pActivity 6.45); GAA (biochemical pActivity 4.55); FBA (biochemical pActivity 5.35) -> PD229725
AMPC (biochemical pActivity 6.45); LMNA (biochemical pActivity 4.9); FOLP (inhibitor; drug target) -> SULFAMETER
AMPC (biochemical pActivity 6.45); TP53 (biochemical pActivity 5.2) -> PD229571
AMPC (biochemical pActivity 6.45); TSHR (biochemical pActivity 5.2) -> WAY-311872
AMPC (biochemical pActivity 6.5) -> PD005575
AMPC (biochemical pActivity 6.5) -> Fosmicin
AMPC (biochemical pActivity 6.5) -> Benzothiazolone
